Organism: Caenorhabditis elegans
Source: Gene Ontology annotations
Aspect: biological process
Evidence codes: IDA direct assay

Genes annotated directly (1):
- plc-1 (1-phosphatidylinositol 4,5-bisphosphate phosphodiesterase epsilon-1;Phosphoinositide phospholipase C): involved in, IDA PMID:9497345

GO term: 1-phosphatidyl-1D-myo-inositol 4,5-bisphosphate catabolic process
The chemical reactions and pathways resulting in the breakdown of 1-phosphatidyl-1D-myo-inositol 4,5-bisphosphate.
Identifier: GO:1902634
Synonyms: 1-phosphatidyl-1D-myo-inositol 4,5-bisphosphate breakdown; 1-phosphatidyl-1D-myo-inositol 4,5-bisphosphate catabolism; 1-phosphatidyl-1D-myo-inositol 4,5-bisphosphate degradation
Parent terms: is a glycerophospholipid catabolic process; is a 1-phosphatidyl-1D-myo-inositol 4,5-bisphosphate metabolic process
